Gene group: Secretory calcium-binding phosphoprotein family
Species: Homo sapiens
Database: HGNC gene groups
Description: References: PMID:12646701, PMID:16358265.
Identifier: HGNC group 2245
Child terms with annotated genes: SIBLING family (5)

Members (22):
AMBN AMELX AMELY AMTN CSN1S1 CSN1S2AP CSN1S2BP CSN2 CSN3 ENAM FDCSP HTN1 HTN3 MUC7 ODAM OPRPN PRR27 SMR3A SMR3B SPARC SPARCL1 STATH

Further genes annotated to more specific terms (5):
DMP1, DSPP, IBSP, MEPE, SPP1
